# ABalppapaa

Organism: Caenorhabditis elegans
Source: Alliance of Genome Resources curated wild-type expression

embryonic cell

Genes expressed here (2):
- egl-18 (Putative transcription factor egl-18): (Nematoda Life Stage, in situ reporter) PMID:11532911
- elt-6 (Transcription factor elt-6): (Nematoda Life Stage, in situ reporter) PMID:11532911

Identifier: WBbt:0006543
Parent terms: is a embryonic cell
